decreased cardiac jelly amount
Mus musculus, Mouse Genome Informatics, Mammalian Phenotype annotations of single-gene genotypes

reduction in the amount of the gelatinous non-cellular material present between the endothelial lining and the myocardial layer of the developing heart

Identifier: MP:0031593
Synonyms: reduced cardiac jelly amount
Parent terms: is a abnormal cardiac jelly morphology

Genes whose perturbation gives this phenotype (1):
- Fn1 (fibronectin 1): Fn1<tm1Hyn>/Fn1<tm1Hyn> PMID:8306876
